# dentate gyrus polymorphic layer

Organism: Mus musculus
Source: Alliance of Genome Resources curated wild-type expression
Aspect: anatomical structure

Genes expressed here (24):
- Adgrl1 (adhesion G protein-coupled receptor L1): (TS28, RNA in situ) PMID:38713721
- Adgrl2 (adhesion G protein-coupled receptor L2): (TS28, RNA in situ) PMID:38713721
- Adgrl3 (adhesion G protein-coupled receptor L3): (TS28, RNA in situ) PMID:38713721
- Calu (calumenin): (TS28, immunohistochemistry) PMID:22178608
- Cbln2 (cerebellin 2 precursor protein): (TS28, RNA in situ) PMID:16930405
- Cdnf (cerebral dopamine neurotrophic factor): (TS28, immunohistochemistry) PMID:17611540
- Epha5 (Eph receptor A5): (TS28, knock-in reporter) PMID:19326470; (TS27, knock-in reporter) PMID:19326470
- Extl3 (exostosin-like glycosyltransferase 3): (TS28, RNA in situ) PMID:15246697
- Manf (mesencephalic astrocyte-derived neurotrophic factor): (TS28, RNA in situ) PMID:18718866
- Neo1 (neogenin): (TS28, immunohistochemistry) PMID:23457482; (TS28, RNA in situ) PMID:23457482
- Ostf1 (osteoclast stimulating factor 1): (TS28, knock-in reporter) PMID:28936620
- Plxna2 (plexin A2): (TS27, RNA in situ) PMID:11241833
- Plxna3 (plexin A3): (TS27, RNA in situ) PMID:11241833
- Rgma (repulsive guidance molecule family member A): (TS28, RNA in situ) PMID:23457482
- Rgmb (repulsive guidance molecule family member B): (TS28, RNA in situ) PMID:23457482
- S1pr1 (sphingosine-1-phosphate receptor 1): (TS27, RNA in situ) PMID:9226368
- Slc17a5 (solute carrier family 17 (anion/sugar transporter), member 5): (TS28, immunohistochemistry) PMID:16023578
- Tenm1 (teneurin transmembrane protein 1): (TS28, RNA in situ) PMID:38713721
- Tenm2 (teneurin transmembrane protein 2): (TS28, RNA in situ) PMID:38713721
- Tenm3 (teneurin transmembrane protein 3): (TS28, RNA in situ) PMID:38713721
- Tenm4 (teneurin transmembrane protein 4): (TS28, RNA in situ) PMID:38713721
- Trmt1l (tRNA methyltransferase 1 like): (TS28, knock-in reporter) PMID:17198746
- Unc5c (unc-5 netrin receptor C): (TS28, RNA in situ) PMID:23457482
- Unc5d (unc-5 netrin receptor D): (TS28, RNA in situ) PMID:23457482

Identifier: EMAPA:35280
Parent terms: is a dentate gyrus layer
